# NAD-dependent protein demyristoylase activity (GO:0140773)

Organism: Homo sapiens
Source: miEAA, GO Annotations indirect mature

microRNAs (4):
hsa-miR-21-5p, hsa-miR-218-5p, hsa-miR-34a-5p, hsa-miR-7-5p
